Gene set: CHLORPROMAZINE
Species: Homo sapiens
Database: Harmonizome dataset DGIdb Drug Targets 2026
Description: A substituted phenothiazine in which the ring nitrogen at position 10 is attached to C-3 of an N,N-dimethylpropanamine moiety. (Chemical Entities of Biological Interest Ontology, CHEBI_3647)
Link: https://dgidb.org/results?searchType=drug&searchTerms=CHLORPROMAZINE
Set type: drug
Association: protein-drug associations by data aggregation and curation
Measurement: association by data aggregation

Genes (33):
CCK, EPM2A, NTS, KCNE2, CYP2E1, MTHFR, KCNE1, HSPA4, HTR7, TRPC5, ABCG2, DRD4, DRD5, DRD2, BDNF, DRD3, HTR6, THPO, ADRA2B, ABCB1, HTR2A, ADRA2A, ADRA2C, HTR2C, HTR1A,
DRD1, HRH1, CYP2C9, IDH1, CYP3A4, TP53, CYP1A2, CYP2D6
